# CCDC17 (coiled-coil domain containing 17)

Organism: Homo sapiens
Source: ChEA3 tissue library, upper GI
Content: genes co-expressed with the factor in samples of this tissue

Co-expressed genes (300):
ZBBX TMEM190 RP11-481N16.1 CD164L2 HSPE1P25 TMEM174 DNAH7 RSPH10B RP11-175P19.2 DNAI1 LRRIQ1 NPM1P52 DNAAF1 ADGB CIB4 AC026348.1 BEST4 ARMC3 ZNF859P CFAP47 KATNBL1P6 RPSAP9 RP11-21M7.2 CFAP91 PDCL3P4
DNAH10 LRRC71 EFHC1 ANKRD66 RP11-175B9.2 NEK5 PTRH1 RP1 TTC23L HYDIN RPL19P18 CFAP100 LDLRAD1 PSENEN CES1 DTHD1 DNAH9 RP11-340E6.1 CIMAP1B AADAC DRC12 DYNC2H1 RGS22 SLC16A6P1 AGR3
PRSS30P NME5 FXYD3 CDHR4 DIO1 CDHR3 TMEM231 ASXL2 AKAP9 KIF27 CAPS EPB41L4B STYXL2 RP11-229A12.2 DLEC1 RP11-569D9.5 LRRC10B CFAP210 RFX2 DRC3 CFAP44 CCDC78 RPL29P2 SLC27A2 CFAP70
SPAG6 BBOF1 SLC7A2 MAT1A POU4F1 MS4A8 CST6 CIMIP1 CFAP43 DYNLRB2 NEK10 MAPK15 MSTO2P CFAP157 C11orf16 ERICH3 CCDC33 USP50 ECT2L DNAI4 RPS23P10 USP43 SELPLG RNASE4 CLN8
RGPD2 TMEM232 VWA3A DNAH12 CCL15 CFAP57 AK7 CES4A NTAN1P2 CFAP96 GAS2L2 TMEM59 SNTN CLXN GCSAM CFAP73 PIERCE2 HOGA1 TMEM151B ENPP5 SPATA6 TTC21A TTC34 ERLN TRAPPC8
CLDN9 TSNAXIP1 ALG1L1P NPHP1 FAM47E ANKK1 OTUD1 OR10AE1P MOK ANO7L1 CCDC170 TFF3 CFAP126 SH3GL3 DRC4 ODF2L WI2-1896O14.1 ODAD2 TOGARAM2 CFAP65 DYNC2I1 KIF19 CCDC162P ANKDD1B SRSF4
UBXN10 HNF1B IFT38 SLC2A12 FANK1 CCDC190 IFT57 FAM86JP RFX3 MORN5 SERAC1 LRRC23 MTREX PTPRA RP11-392E22.9 WEE2 RPL18P11 TNNI3 CIMIP2A DPY30 IQUB PERP SPMIP6 CEP126 ANKUB1
LPAR3 RNF43 PRR7 HSPA1L TIPE1 DYNLT5 DNAH6 RP11-318G8.2 DZIP1L CFAP276 DOK7 SMIM22 TMEM138 GOLGA8H ZNF204P SLC35E4 RP11-74C1.2 TTLL6 C19orf18 AK9 RGS9 CTD-2272G21.2 IDSP1 TPPP3 SOX2
SPATA3 DRD2 AL928654.7 P4HTM CIMAP3 CAPSL TP53AIP1 LRRC39 ACD PPP1R14C LRRC4 MAP9 HSP90AA6P GJB7 ENPP4 CLINT1 MYO3A RP11-444E17.6 EFCAB6 DNAH5 DRC1 LOC102723475 VWA2 RSPH3 HSP90AB4P
FABP6 LRGUK CD24 TSPAN3 CRYGS LKAAEAR1 DZIP3 RP11-608O8.2 DNAJC16 GET1 CFAP221 SQLE CFAP206 SNRPCP9 C2CD2L CIB1 FDXR CFAP298 SAPCD1 SYS1 RSPH1 RUFY2 POLR2D ODAD1 MINDY4
SLC9C1 CCDC88C VWA3B DRC11 IL19 TTC29 LRRC74B TEKT4 CMTM7 XPA C4BPA HMGN3 C8orf76 USP9YP21 TEKT1 DEUP1 RPS3AP47 PPEF1 CCDC66 DRC7 DYDC2 TLR5 COX4I1P2 EFHB DNAI2
AGGF1P8 COG7 PLAC8 RPL12P8 PSMG4 PIERCE1 CNGA1 SPRYD3 DNAH3 LGALS8 CELF1 CMTM6 FAAH2 DRC2 TGFBR3L RPH3AL MEF2B AGBL2 SON SPATS1 NME7 RP11-638I8.1 CD164 TIMP4 KIAA0319
